Organism: Mus musculus
Source: MSigDB 2026.2.Mm, Mammalian Phenotype Ontology

Members (8):
Id3, Pik3cd, Pnp, Rc3h1, Rinl, Scarf1, Tlr7, Tnip1

Gene list: MP_INCREASED_T_FOLLICULAR_HELPER_CELL_NUMBER
greater number of the CD4-positive, CXCR5-positive, CCR7-negative alpha-beta T cells located in follicles of secondary lymph nodes that expresses high levels of BCL-6, ICOS and PD1 and stimulate follicular B cells to undergo class-switching and antibody production
Exact source: MP:0010186
